Organism: Homo sapiens
Source: Enrichr library Jensen COMPARTMENTS
Set type: proteins located in a subcellular compartment
Resource: http://compartments.jensenlab.org/

Genes (76):
- ABCD3 (ATP binding cassette subfamily D member 3)
- ACAA1 (acetyl-CoA acyltransferase 1)
- ACAA2 (acetyl-CoA acyltransferase 2)
- ACAT1 (acetyl-CoA acetyltransferase 1)
- ACAT2 (acetyl-CoA acetyltransferase 2)
- ACO1 (aconitase 1)
- ACO2 (aconitase 2)
- ACOX1 (acyl-CoA oxidase 1)
- ACSL1 (acyl-CoA synthetase long chain family member 1)
- APEX1 (apurinic/apyrimidinic endodeoxyribonuclease 1)
- CALML3 (calmodulin like 3)
- CAT (catalase)
- CEPT1 (choline/ethanolamine phosphotransferase 1)
- CES1 (carboxylesterase 1)
- CHKA (choline kinase alpha)
- CHPT1 (choline phosphotransferase 1)
- CLYBL (citramalyl-CoA lyase)
- CNOT3 (CCR4-NOT transcription complex subunit 3)
- CS (citrate synthase)
- DECR1 (2,4-dienoyl-CoA reductase 1)
- DPAGT1 (dolichyl-phosphate N-acetylglucosaminephosphotransferase 1)
- ECHS1 (enoyl-CoA hydratase, short chain 1)
- ECI1 (enoyl-CoA delta isomerase 1)
- EHHADH (enoyl-CoA hydratase and 3-hydroxyacyl CoA dehydrogenase)
- EIF3K (eukaryotic translation initiation factor 3 subunit K)
- FANCB (FA complementation group B)
- GOLT1B (golgi transport 1B)
- GOT1 (glutamic-oxaloacetic transaminase 1)
- GPAT3 (glycerol-3-phosphate acyltransferase 3)
- GPAT4 (glycerol-3-phosphate acyltransferase 4)
- GPT2 (glutamic--pyruvic transaminase 2)
- GRHPR (glyoxylate and hydroxypyruvate reductase)
- HADHA (hydroxyacyl-CoA dehydrogenase trifunctional multienzyme complex subunit alpha)
- HADHB (hydroxyacyl-CoA dehydrogenase trifunctional multienzyme complex subunit beta)
- HCCS (holocytochrome c synthase)
- HLA-G (major histocompatibility complex, class I, G)
- HPR (haptoglobin-related protein)
- HSPA4 (heat shock protein family A (Hsp70) member 4)
- HSPD1 (heat shock protein family D (Hsp60) member 1)
- HTRA1 (HtrA serine peptidase 1)
- IDH2 (isocitrate dehydrogenase (NADP(+)) 2)
- LDHA (lactate dehydrogenase A)
- LDHB (lactate dehydrogenase B)
- LDHC (lactate dehydrogenase C)
- MDH1 (malate dehydrogenase 1)
- MDH2 (malate dehydrogenase 2)
- MGAM (maltase-glucoamylase)
- MIB2 (MIB E3 ubiquitin protein ligase 2)
- MLLT10 (MLLT10 histone lysine methyltransferase DOT1L cofactor)
- MLST8 (MTOR associated protein MLST8)
- MPV17 (mitochondrial inner membrane protein MPV17)
- NPL (N-acetylneuraminate pyruvate lyase)
- NT5M (5',3'-nucleotidase, mitochondrial)
- PCYT1A (phosphate cytidylyltransferase 1A, choline)
- PCYT1B (phosphate cytidylyltransferase 1B, choline)
- PER1 (period circadian regulator 1)
- PEX10 (peroxisomal biogenesis factor 10)
- PEX12 (peroxisomal biogenesis factor 12)
- PEX13 (peroxisomal biogenesis factor 13)
- PEX3 (peroxisomal biogenesis factor 3)
- PEX7 (peroxisomal biogenesis factor 7)
- PHEX (phosphate regulating endopeptidase X-linked)
- PNMT (phenylethanolamine N-methyltransferase)
- PPA1 (inorganic pyrophosphatase 1)
- PSAT1 (phosphoserine aminotransferase 1)
- RBFOX2 (RNA binding fox-1 homolog 2)
- RNF217-AS1 (RNF217 antisense RNA 1)
- SCP2 (sterol carrier protein 2)
- SERPINA3 (serpin family A member 3)
- SLC25A17 (solute carrier family 25 member 17)
- SLC35B2 (solute carrier family 35 member B2)
- SLC7A3 (solute carrier family 7 member 3)
- SNORA2C (small nucleolar RNA, H/ACA box 2C)
- SOCS2 (suppressor of cytokine signaling 2)
- TYSND1 (trypsin like peroxisomal matrix peptidase 1)
- XDH (xanthine dehydrogenase)

Set: Glyoxysome
